Organism: Mus musculus
Source: Enrichr library MGI Mammalian Phenotype 2017
Set type: genes associated with a phenotype

Genes (36):
a Adamts20 Ank1 Ascl1 Barx2 Brca1 Chrng Dock7 Dsg4 Dst Eda Edaradd Egfr Foxn1 Fryl Gnaq Hps4 Kit Kitl Krt1 Krt2 Krt4 Lyst Mc1r Mitf
Ptpn6 Rab27a Rab38 Rag1 Rps20 Slc45a2 Snai2 Spta1 Tal1 Traf6 Tyr

Gene set: MP:0002095 abnormal skin pigmentation
